ADORA3
Homo sapiens, miEAA, miRTarBase mature

microRNAs (16):
- hsa-miR-548e-5p
- hsa-miR-15b-5p
- hsa-miR-424-5p
- hsa-miR-204-5p
- hsa-miR-211-5p
- hsa-miR-6838-5p
- hsa-miR-6832-3p
- hsa-miR-15a-5p
- hsa-miR-6866-3p
- hsa-miR-16-5p
- hsa-miR-103a-3p
- hsa-miR-188-5p
- hsa-miR-195-5p
- hsa-miR-497-5p
- hsa-miR-324-5p
- hsa-miR-107
